GO term: outer membrane
Species: Xenopus tropicalis
Database: Gene Ontology annotations
Description: The external membrane of Gram-negative bacteria or certain organelles such as mitochondria and chloroplasts; freely permeable to most ions and metabolites.
Identifier: GO:0019867
Parent terms: is a membrane
Child terms with annotated genes: organelle outer membrane (118)
Aspect: cellular component
Evidence codes: IEA electronic annotation

Genes annotated directly (1):
- samm50 (SAMM50 sorting and assembly machinery component): located in, IEA

Further genes annotated to more specific terms (117):
abcb6, agpat4, armc1, armc10, atad1, bak1, bax, bcl2, bcl2l1, bcl2l2, bid, bnip3, bnip3l, bok, cisd1, cisd2, clmn, cnr1, cpt1a, cpt1al, cpt1b, cptp, cyb5b, cyb5r3, dnajc11,
dnm1l, elf2, fis1, fundc1, gdap1, gk, gltpd2, gpam, hadhb, hkdc1, itprip, kash5, kmo, letmd1, LOC100487584, LOC100489802, LOC100495198, LOC101730485, LOC101732742, LOC108644519, LOC733753, lpin1, maoa, maob, mapkap1,
marchf5, mavs, mcl1, mff, mfn1, mfn2, mgarp, mgst1, mgst3, mief1, mief2, miga1, miga2, mtch2, mtfr1l, mtor, mtx1, mtx2, mtx3, mul1, myoc, nav3, pde2a, pgam5, pgrmc1,
pi4kb, pld6, qtrt1, qtrt2, rhot1, rhot2, rmdn3, rps6kb1, rtn4ip1, sh3glb1, sigmar1, slc25a46, slc44a2, snn, spata18a, spata18b, syne1, syne2, syne3, syne4, synj2bp, tafazzin, tigar, tmem53, tomm20,
tomm22, tomm40, tomm40l, tomm5, tomm6, tomm7, tomm70, tspo, usp30, vat1, vdac1, vdac2, vdac3, vps13a, vps13c, vps13d, XB5796436
